# positive regulation of intrinsic apoptotic signaling pathway (GO:2001244)

Organism: Mus musculus
Source: miEAA, GO Annotations indirect mature

microRNAs (58):
mmu-miR-106b-5p, mmu-miR-10a-5p, mmu-miR-1188-5p, mmu-miR-125b-5p, mmu-miR-138-5p, mmu-miR-139-5p, mmu-miR-142a-5p, mmu-miR-155-5p, mmu-miR-15a-5p, mmu-miR-17-5p, mmu-miR-190a-5p, mmu-miR-1941-5p, mmu-miR-19b-3p, mmu-miR-203-3p, mmu-miR-205-5p, mmu-miR-23a-3p, mmu-miR-24-3p, mmu-miR-26a-5p, mmu-miR-27a-3p, mmu-miR-297a-5p, mmu-miR-297b-3p, mmu-miR-29b-3p, mmu-miR-301b-3p, mmu-miR-3071-5p, mmu-miR-3082-5p,
mmu-miR-30e-5p, mmu-miR-329-3p, mmu-miR-338-5p, mmu-miR-340-5p, mmu-miR-342-3p, mmu-miR-344-3p, mmu-miR-344c-3p, mmu-miR-362-3p, mmu-miR-377-3p, mmu-miR-466a-3p, mmu-miR-466d-3p, mmu-miR-466d-5p, mmu-miR-466e-3p, mmu-miR-466f-3p, mmu-miR-466i-3p, mmu-miR-466i-5p, mmu-miR-466k, mmu-miR-466l-3p, mmu-miR-466l-5p, mmu-miR-466m-3p, mmu-miR-466o-3p, mmu-miR-466q, mmu-miR-467a-5p, mmu-miR-467g, mmu-miR-500-3p,
mmu-miR-501-3p, mmu-miR-5135, mmu-miR-541-5p, mmu-miR-654-3p, mmu-miR-665-3p, mmu-miR-7b-5p, mmu-miR-878-5p, mmu-miR-9-5p
